Organism: Aspergillus nidulans FGSC A4
Source: Gene Ontology annotations
Aspect: biological process
Evidence codes: IBA biological aspect of ancestor

Genes annotated directly (1):
- ANIA_03431 (nicotinate-nucleotide diphosphorylase (carboxylating)): involved in, IBA

GO term: quinolinate catabolic process
The chemical reactions and pathways resulting in the breakdown of quinolinate, the anion of quinolinic acid, also known as 2,3-pyridinedicarboxylic acid.
Identifier: GO:0034213
Synonyms: quinolinate breakdown; quinolinate catabolism; quinolinate degradation
Parent terms: is a dicarboxylic acid catabolic process; is a quinolinate metabolic process; is a pyridine-containing compound catabolic process
